PMC6450463-Table 1.DOCX-0-Up-regulated Genes 6
Homo sapiens, Enrichr library Rummagene signatures

Study: PMC6450463
Set type: gene sets mined from supplementary tables of open-access papers
Resource: https://rummagene.com/

Labelled up (47):
- GLYR1 (glyoxylate reductase 1 homolog)
- ADK (adenosine kinase)
- CSF1R (colony stimulating factor 1 receptor)
- BDH2 (3-hydroxybutyrate dehydrogenase 2)
- RBBP9 (RB binding protein 9, serine hydrolase)
- MTDH (metadherin)
- CAT (catalase)
- MYH11 (myosin heavy chain 11)
- CYLD (CYLD lysine 63 deubiquitinase)
- SMC2 (structural maintenance of chromosomes 2)
- GBP3 (guanylate binding protein 3)
- JAK2 (Janus kinase 2)
- HMOX1 (heme oxygenase 1)
- ABL1 (ABL proto-oncogene 1, non-receptor tyrosine kinase)
- TAP1 (transporter 1, ATP binding cassette subfamily B member)
- TGM2 (transglutaminase 2)
- GBP2 (guanylate binding protein 2)
- PDK3 (pyruvate dehydrogenase kinase 3)
- LY86 (lymphocyte antigen 86)
- MERTK (MER proto-oncogene, tyrosine kinase)
- PDE4B (phosphodiesterase 4B)
- PDK4 (pyruvate dehydrogenase kinase 4)
- EVL (Enah/Vasp-like)
- FABP5P3 (fatty acid binding protein 5 pseudogene 3)
- DYRK2 (dual specificity tyrosine phosphorylation regulated kinase 2)
- HSDL2 (hydroxysteroid dehydrogenase like 2)
- JAK3 (Janus kinase 3)
- MCL1 (MCL1 apoptosis regulator, BCL2 family member)
- CD38 (CD38 molecule)
- GBP1 (guanylate binding protein 1)
- CUL1 (cullin 1)
- GCH1 (GTP cyclohydrolase 1)
- KYNU (kynureninase)
- AIFM1 (apoptosis inducing factor mitochondria associated 1)
- PTPRJ (protein tyrosine phosphatase receptor type J)
- MTF1 (metal regulatory transcription factor 1)
- MYO5A (myosin VA)
- FABP5 (fatty acid binding protein 5)
- NPC1 (NPC intracellular cholesterol transporter 1)
- GNAQ (G protein subunit alpha q)
- TPP2 (tripeptidyl peptidase 2)
- TRAF1 (TNF receptor associated factor 1)
- BLVRB (biliverdin reductase B)
- SGK1 (serum/glucocorticoid regulated kinase 1)
- HNMT (histamine N-methyltransferase)
- SOCS6 (suppressor of cytokine signaling 6)
- SRPK2 (SRSF protein kinase 2)
